Organism: Homo sapiens
Source: GeneSigDB
Tissue: Lung Not Caner
Study organism: Human
Platform: affy_U133Plus2
Source paper: PMID 18358739, Table1d1

Genes (21):
- USP12 (ubiquitin specific peptidase 12)
- BCL2L1 (BCL2 like 1)
- UBE2H (ubiquitin conjugating enzyme E2 H)
- UBE2R2 (ubiquitin conjugating enzyme E2 R2)
- CASP8AP2 (caspase 8 associated protein 2)
- HSPA2 (heat shock protein family A (Hsp70) member 2)
- USP38 (ubiquitin specific peptidase 38)
- HSPA1A (heat shock protein family A (Hsp70) member 1A)
- CASP8 (caspase 8)
- DNAJA4 (DnaJ heat shock protein family (Hsp40) member A4)
- DNAJB9 (DnaJ heat shock protein family (Hsp40) member B9)
- DNAJB4 (DnaJ heat shock protein family (Hsp40) member B4)
- DNAJA1 (DnaJ heat shock protein family (Hsp40) member A1)
- DNAJB1 (DnaJ heat shock protein family (Hsp40) member B1)
- FADD (Fas associated via death domain)
- NEK6 (NIMA related kinase 6)
- NLRC4 (NLR family CARD domain containing 4)
- CTSC (cathepsin C)
- OSGIN1 (oxidative stress induced growth inhibitor 1)
- BAG3 (BAG cochaperone 3)
- HSPA1B (heat shock protein family A (Hsp70) member 1B)

Signature: LungNotCaner_Kent08_34genes
Table 1d. Gene expression fold change of significantly regulated microarray genes: cell survival and apoptosis group  determined using DAVID and ingenuity databases *Genes shown had 2-fold change and p < 0.01. Gene Affymetrix IDs are shown.
